Organism: Homo sapiens
Source: miEAA, miRTarBase mature

microRNAs (7):
hsa-miR-10a-5p, hsa-miR-335-5p, hsa-miR-30b-5p, hsa-miR-192-5p, hsa-miR-30c-5p, hsa-miR-215-5p, hsa-miR-21-5p

microRNA set: B3GNT5
